# Craniocerebral Trauma

Organism: Mus musculus
Source: Rat Genome Database disease ontology annotations
Further genes annotated only to more specific terms: 376
Evidence codes: IDA direct assay; ISO sequence orthology

Traumatic injuries involving the cranium and intracranial structures (i.e., BRAIN; CRANIAL NERVES; MENINGES; and other structures). Injuries may be classified by whether or not the skull is penetrated (i.e., penetrating vs. nonpenetrating) or whether there is an associated hemorrhage.

Genes annotated directly (4):
- Adnp (activity-dependent neuroprotective protein): IDA PMID:11123362
- Il1a (interleukin 1 alpha): ISO PMID:7830934
- Postn (periostin, osteoblast specific factor): ISO PMID:17878602
- Serpinc1 (serine (or cysteine) peptidase inhibitor, clade C (antithrombin), member 1): ISO from CTD PMID:8810955

Identifier: DOID:9007621
Synonyms: Craniocerebral Injuries; Craniocerebral Injury; Craniocerebral Traumas; Crushing Skull Injuries; Crushing Skull Injury; Forehead Trauma
Parent terms: is a Nervous System Trauma
Child terms with annotated genes: Cranial Nerve Injuries (83); Brain Injuries (302); Penetrating Head Injuries (5); Facial Injuries (14); Skull Fractures (5); Post-Head Injury Coma (1); Closed Head Injuries (13); Traumatic Intracranial Hemorrhage (11)
